Organism: Homo sapiens
Source: Rat Genome Database disease ontology annotations
Evidence codes: EXP inferred from experiment

Genes annotated directly (1):
- IL6 (interleukin 6): EXP from CTD PMID:15182131

Further genes annotated to more specific terms (7):
AR, ARID2, CABIN1, KMT2B, MPEG1, RUNX1, TCF3

Disease: Castleman disease
A lymphoproliferative syndrome characterized by one or more enlarged lymph nodes containing cells with hyaline-vascular, plasmacytic, or mixed appearance microscopically.
Identifier: DOID:0111157
Synonyms: Angiofollicular Ganglionic Hyperplasia; angiofollicular lymph hyperplasia; Angiofollicular Lymph Node Hyperplasia; Angiofollicular Lymphoid Hyperplasia; Castleman's Disease; Castleman's Tumor
Parent terms: is a lymphoproliferative syndrome
Child terms with annotated genes: multicentric Castleman disease (7)
